ZNF417 (zinc finger protein 417)
Homo sapiens, ChEA3 tissue library, lung

Content: genes co-expressed with the factor in samples of this tissue

Co-expressed genes (300):
ZNF776 ZNF43 ERCC6L2 EDRF1 ZNF460 RIF1 ZNF451 ZNF254 MGA ALMS1 SNX13 NBPF1 PRR14L LRIG2 GPATCH2L BIRC6 SMG1P1 ZNF544 ZNF678 CEP295 CEP192 MKLN1 CEP97 WRN ATM
RBM12B ANKRD26 CREB1 ATR ZNF141 BDP1 ZNF841 ZNF761 ZNF518A RLIM TUT4 FRYL KCNJ13 CPLANE1 RBAK ZNF587 POMK SPICE1 NOTCH2NLA SMG1P3 ZNF551 USP34 ZNF510 RANBP2 TASOR2
CEP350 ZNF107 ATG2B TAOK1 ZNF207 ZNF845 SMG1 DNAH14 ZNF737 LCORL CTD-2245F17.3 THADA SBF2 ZNF28 ZNF407 BTAF1 ERCC6 ZNF606 GUSBP1 ANKRD36 SMG1P6 ZNF134 ZZZ3 NBPF12 ZNF484
BMS1P1 HERC1 ZNF814 ZNF614 DMXL1 RNF169 ZNF558 ZNF292 SLC60A2 KNTC1 RALGAPB SLC71A3P ZNF543 SHQ1 ARK2N UBN2 BMS1P2 PAXBP1 KIF27 MDN1 ZBED6 MED13 STAG1 ZNF782 ADAM20
CRYBG3 SP3 PCNX1 ASH1L UBR5 UHRF2P1 SPDYE5 ZNF525 ZNF594 ZBTB37 CASP8AP2 WDFY3 BLTP1 RICTOR ZNF780B FANCC SLF2 ZNF81 CHD6 DOP1A VPS13B CTD-2540L5.9 ZNF550 ZNF805 ZNF808
RP11-504P24.3 MATR3 MON2 ZNF559-ZNF177 NR2C2 USP45 HELZ CCDC66 MYSM1 ZNF528 ZKSCAN8 UBA6 CCNT1 ALS2 ZMYM2 LMBR1 PSMD10P1 MTERF1 ZNF772 PCNX4 ASCC3 UBR4 ZBTB35 TAS2R30 BRIP1
PIKFYVE PCCA MFAP3 LTN1 CCNT2 TNKS ATAD2B NBPF11 LRRC37A3 NUFIP2 NEU3 PRDX3P4 RP11-1023L17.1 PARGP1 ZNF514 GTF2I BAZ2B TRPM7 ZNF736 MPHOSPH9 PFN1P2 AC096921.2 MYCBP2 DCAF17 ZNF264
NBEAL1 KMT2C DHX57 BRWD1 TSPYL3 DIP2B XPO4 AVL9 ZNF468 NCOR1 AHCTF1 NBPF9 ZFP30 TPR SPECC1L-ADORA2A ZFP90 U2SURP GTF2H2C NF1 CDK13 VPS13A ZNF154 NRDE2 HELLS TIAM2
ZNF627 HAPSTR1 DDX50P1 GTF2IP12 TTC21B DPY19L4 PHIP UBXN7 ZNF140 ZFX ZNF248 SCAF8 LRCH3 ZNF121 NUP133 ZNF160 ZZEF1 NBPF15 LINC01347 TCERG1 LRP6 TPM3P9 ANAPC1 FNIP1 UBR3
CCDC14 CCDC142 ZNF621 ZBTB11 POLR1HASP E2F8 ZNF669 RIMBP3C VCAN SLC4A7 ZNF280C ZFP62 TRA2B GCFC2 ZNF708 KMT2A NUP43 HEATR1 DST ZNF432 RANBP17 SMG1P4 CLASP2 ZNF195 DYNC2H1
FAN1 ZNF681 GEN1 NUP42 ASXL2 BPTF MTRNR2L6 TTC3 DNAJC13 OGT ZNF112 GDAP2 RELCH ZNF398 NAA25 NCBP1 VASH2 ZSCAN12 ZNF84 HMBOX1 BMS1P4 TMEM260 GOLGB1 IQCC CSPG4P11
ZNF85 CTD-2331H12.8 INVS WDR33 AP000769.1 FBXL22 ZNF91 ZNF717 MCPH1 STAG3L5P EMSY ANGEL2 MTR CROCCP2 DDX10 UBE2Q2P2 FARP2 SETX THOC2 RTTN DGKH SETD2 HSPD1P11 DIDO1 ZC3H14
